MMD (Homo sapiens): relations recorded in MSigDB transcription factor motif sets

MMD has its expression controlled by GTF2A1; GTF2A2; GTF3A; LEF1; MAZ; PPARA.